microRNA set: Sidt2
Species: Mus musculus
Database: miEAA, miRTarBase mature

microRNAs (2):
mmu-miR-9-5p, mmu-miR-451a
